# TGIF2

Organism: Homo sapiens
Source: miEAA, NPInter precursor

microRNAs (4):
hsa-mir-181c hsa-mir-181d hsa-mir-1260b hsa-mir-30c-1
